vesicle-mediated transport (GO:0016192)
Homo sapiens, miEAA, GO Annotations indirect mature

microRNAs (1436):
hsa-miR-516a-3p, hsa-miR-381-5p, hsa-miR-95-5p, hsa-miR-4715-5p, hsa-miR-338-5p, hsa-miR-3928-5p, hsa-miR-27b-5p, hsa-miR-4638-5p, hsa-miR-4684-3p, hsa-miR-6817-3p, hsa-miR-4756-5p, hsa-miR-4757-5p, hsa-miR-3133, hsa-let-7i-5p, hsa-miR-3159, hsa-miR-6516-3p, hsa-miR-4677-5p, hsa-miR-186-5p, hsa-miR-1287-5p, hsa-miR-99a-3p, hsa-miR-6513-3p, hsa-miR-3152-3p, hsa-miR-1249-5p, hsa-miR-4782-5p, hsa-miR-3170,
hsa-miR-4723-5p, hsa-miR-15b-5p, hsa-miR-6736-5p, hsa-miR-4666a-5p, hsa-miR-1260b, hsa-miR-6764-5p, hsa-miR-10a-5p, hsa-miR-7162-5p, hsa-miR-30a-5p, hsa-miR-6788-5p, hsa-miR-3937, hsa-miR-4323, hsa-miR-4793-5p, hsa-miR-5690, hsa-miR-548bb-3p, hsa-miR-33b-3p, hsa-miR-34b-3p, hsa-miR-665, hsa-miR-485-5p, hsa-miR-148b-3p, hsa-miR-4438, hsa-miR-3683, hsa-miR-30c-1-3p, hsa-miR-874-5p, hsa-miR-1229-3p,
hsa-miR-200c-5p, hsa-miR-3942-5p, hsa-miR-4725-3p, hsa-miR-4436a, hsa-miR-6890-3p, hsa-miR-570-3p, hsa-miR-3915, hsa-miR-4747-3p, hsa-miR-4266, hsa-miR-4797-5p, hsa-miR-4297, hsa-miR-6828-5p, hsa-miR-1207-5p, hsa-miR-6734-3p, hsa-miR-1179, hsa-miR-3192-3p, hsa-miR-6809-5p, hsa-miR-6717-5p, hsa-miR-5699-5p, hsa-miR-3919, hsa-miR-3605-5p, hsa-miR-5010-5p, hsa-miR-5047, hsa-miR-6085, hsa-miR-101-5p,
hsa-miR-3611, hsa-miR-548x-5p, hsa-miR-5195-5p, hsa-miR-6786-5p, hsa-miR-4533, hsa-miR-7844-5p, hsa-miR-30b-5p, hsa-miR-6729-5p, hsa-miR-378a-3p, hsa-miR-3162-5p, hsa-miR-6819-3p, hsa-miR-302c-3p, hsa-miR-3178, hsa-miR-3678-3p, hsa-miR-371a-5p, hsa-miR-96-5p, hsa-miR-30c-2-3p, hsa-miR-374c-3p, hsa-miR-548aj-5p, hsa-miR-21-5p, hsa-miR-4423-5p, hsa-miR-6783-5p, hsa-miR-5689, hsa-miR-6833-3p, hsa-let-7c-5p,
hsa-miR-3192-5p, hsa-miR-644a, hsa-miR-759, hsa-miR-6892-3p, hsa-miR-1184, hsa-miR-635, hsa-miR-1307-3p, hsa-miR-6866-5p, hsa-miR-545-5p, hsa-miR-6764-3p, hsa-miR-431-5p, hsa-miR-875-3p, hsa-miR-4492, hsa-miR-6791-5p, hsa-miR-3620-5p, hsa-miR-3160-3p, hsa-miR-3129-5p, hsa-miR-346, hsa-miR-6718-5p, hsa-miR-4524b-3p, hsa-miR-4758-3p, hsa-miR-183-5p, hsa-miR-6861-5p, hsa-miR-624-5p, hsa-miR-4668-5p,
hsa-miR-6800-3p, hsa-miR-4787-3p, hsa-miR-432-3p, hsa-miR-6877-5p, hsa-miR-6747-3p, hsa-miR-940, hsa-miR-4717-5p, hsa-miR-6801-5p, hsa-miR-16-2-3p, hsa-miR-6511b-3p, hsa-miR-425-5p, hsa-miR-7110-3p, hsa-miR-3529-3p, hsa-miR-146b-5p, hsa-miR-9-5p, hsa-miR-4746-3p, hsa-miR-1271-3p, hsa-miR-219b-3p, hsa-miR-5008-5p, hsa-miR-4731-5p, hsa-miR-514a-5p, hsa-miR-516a-5p, hsa-miR-3916, hsa-miR-5003-3p, hsa-miR-622,
hsa-miR-608, hsa-miR-764, hsa-miR-8065, hsa-miR-7851-3p, hsa-miR-548av-3p, hsa-miR-548aj-3p, hsa-miR-203a-3p, hsa-miR-4318, hsa-miR-6512-3p, hsa-miR-548n, hsa-miR-6868-3p, hsa-miR-204-3p, hsa-miR-6799-5p, hsa-miR-4777-3p, hsa-miR-6827-3p, hsa-miR-675-3p, hsa-miR-3156-3p, hsa-miR-6857-3p, hsa-miR-7156-3p, hsa-miR-30e-5p, hsa-miR-4684-5p, hsa-miR-548at-3p, hsa-miR-4673, hsa-miR-195-5p, hsa-miR-567,
hsa-miR-1255b-2-3p, hsa-miR-6882-5p, hsa-miR-26b-5p, hsa-miR-548an, hsa-miR-4662b, hsa-miR-605-3p, hsa-miR-6895-5p, hsa-miR-4699-5p, hsa-miR-363-3p, hsa-miR-3174, hsa-miR-381-3p, hsa-miR-4672, hsa-miR-6779-3p, hsa-miR-1292-3p, hsa-miR-7-2-3p, hsa-miR-125a-3p, hsa-miR-3652, hsa-miR-6848-3p, hsa-miR-7-1-3p, hsa-miR-3165, hsa-miR-301a-3p, hsa-miR-193a-3p, hsa-miR-3928-3p, hsa-miR-149-3p, hsa-miR-1343-5p,
hsa-miR-4463, hsa-miR-8075, hsa-miR-17-3p, hsa-miR-4768-3p, hsa-miR-1252-5p, hsa-miR-6782-5p, hsa-miR-2276-5p, hsa-miR-3124-3p, hsa-miR-3616-3p, hsa-miR-6504-5p, hsa-miR-190a-3p, hsa-miR-8077, hsa-miR-5004-3p, hsa-miR-6797-3p, hsa-miR-3940-3p, hsa-miR-6750-5p, hsa-miR-615-3p, hsa-miR-4722-5p, hsa-miR-363-5p, hsa-miR-1182, hsa-miR-548as-3p, hsa-miR-4662a-3p, hsa-miR-4522, hsa-miR-515-3p, hsa-miR-373-3p,
hsa-miR-6754-3p, hsa-miR-6757-5p, hsa-miR-5586-5p, hsa-miR-5011-5p, hsa-miR-6798-3p, hsa-miR-1468-3p, hsa-miR-3943, hsa-miR-4667-3p, hsa-miR-1292-5p, hsa-miR-3935, hsa-miR-6768-3p, hsa-miR-6860, hsa-miR-4709-5p, hsa-miR-7106-5p, hsa-miR-337-3p, hsa-miR-488-3p, hsa-miR-24-3p, hsa-miR-155-5p, hsa-miR-6883-5p, hsa-miR-550b-2-5p, hsa-miR-4452, hsa-miR-125b-5p, hsa-miR-6851-5p, hsa-miR-3135b, hsa-miR-3978,
hsa-miR-3688-3p, hsa-miR-6516-5p, hsa-miR-6746-5p, hsa-miR-4695-5p, hsa-miR-766-5p, hsa-miR-3646, hsa-miR-1301-5p, hsa-miR-513c-3p, hsa-miR-541-5p, hsa-miR-519e-5p, hsa-miR-6817-5p, hsa-miR-3150b-3p, hsa-miR-1199-5p, hsa-miR-3144-5p, hsa-miR-3679-3p, hsa-miR-548z, hsa-miR-28-5p, hsa-miR-4513, hsa-miR-924, hsa-miR-107, hsa-miR-423-5p, hsa-miR-495-3p, hsa-miR-550a-5p, hsa-miR-7158-3p, hsa-miR-4804-3p,
hsa-miR-4655-5p, hsa-miR-646, hsa-miR-7703, hsa-miR-4685-3p, hsa-miR-4261, hsa-miR-6875-5p, hsa-miR-2681-5p, hsa-miR-20b-5p, hsa-miR-548s, hsa-miR-4505, hsa-miR-4464, hsa-miR-4729, hsa-miR-4295, hsa-miR-623, hsa-miR-582-5p, hsa-miR-762, hsa-miR-5190, hsa-miR-619-5p, hsa-miR-4507, hsa-miR-6515-3p, hsa-miR-134-5p, hsa-miR-486-3p, hsa-miR-7160-3p, hsa-miR-6733-5p, hsa-miR-3913-5p,
hsa-miR-5000-5p, hsa-miR-8079, hsa-miR-145-5p, hsa-miR-6864-3p, hsa-miR-1247-3p, hsa-miR-20a-5p, hsa-miR-1236-3p, hsa-miR-3144-3p, hsa-miR-4769-5p, hsa-miR-6855-3p, hsa-miR-892a, hsa-miR-205-5p, hsa-miR-548am-3p, hsa-miR-4293, hsa-miR-365a-3p, hsa-miR-4262, hsa-miR-19b-3p, hsa-miR-6783-3p, hsa-miR-1-3p, hsa-miR-1205, hsa-miR-5093, hsa-miR-450b-3p, hsa-miR-6784-5p, hsa-miR-518c-5p, hsa-miR-4303,
hsa-miR-1537-3p, hsa-miR-6858-3p, hsa-miR-34a-5p, hsa-miR-6777-5p, hsa-miR-4714-5p, hsa-miR-4653-3p, hsa-miR-138-5p, hsa-miR-6885-5p, hsa-miR-4510, hsa-let-7b-5p, hsa-miR-8485, hsa-miR-4330, hsa-miR-7152-5p, hsa-miR-6779-5p, hsa-miR-125b-2-3p, hsa-miR-4282, hsa-miR-551a, hsa-miR-340-5p, hsa-miR-206, hsa-miR-6090, hsa-miR-6731-3p, hsa-miR-302d-3p, hsa-miR-4530, hsa-miR-301b-3p, hsa-miR-4516,
hsa-miR-6867-5p, hsa-miR-4719, hsa-miR-5584-5p, hsa-miR-204-5p, hsa-miR-4258, hsa-miR-5688, hsa-miR-3680-3p, hsa-miR-548c-3p, hsa-miR-193b-3p, hsa-miR-3189-3p, hsa-miR-6773-3p, hsa-miR-548aq-3p, hsa-miR-487b-5p, hsa-miR-6840-3p, hsa-miR-6855-5p, hsa-miR-548g-5p, hsa-miR-767-5p, hsa-miR-4781-3p, hsa-miR-6733-3p, hsa-miR-219a-5p, hsa-miR-508-3p, hsa-miR-6789-5p, hsa-miR-1285-3p, hsa-miR-581, hsa-miR-5590-3p,
hsa-miR-526b-5p, hsa-miR-324-5p, hsa-miR-6781-3p, hsa-miR-548g-3p, hsa-miR-6769a-5p, hsa-miR-1290, hsa-miR-4793-3p, hsa-miR-1301-3p, hsa-miR-4796-3p, hsa-miR-4715-3p, hsa-miR-6865-5p, hsa-miR-744-5p, hsa-miR-133a-5p, hsa-miR-328-3p, hsa-miR-153-5p, hsa-miR-3121-3p, hsa-miR-4252, hsa-miR-6763-5p, hsa-miR-6507-3p, hsa-miR-642a-5p, hsa-miR-4454, hsa-miR-5691, hsa-miR-4494, hsa-miR-3609, hsa-miR-5591-5p,
hsa-miR-664a-3p, hsa-miR-5739, hsa-miR-302f, hsa-miR-5580-3p, hsa-miR-7153-5p, hsa-miR-6081, hsa-miR-5787, hsa-miR-3167, hsa-miR-5186, hsa-miR-129-1-3p, hsa-miR-4537, hsa-miR-573, hsa-miR-3153, hsa-miR-32-3p, hsa-miR-18a-3p, hsa-miR-676-5p, hsa-miR-140-5p, hsa-miR-6749-3p, hsa-miR-6506-5p, hsa-miR-3613-5p, hsa-miR-3934-3p, hsa-miR-376c-3p, hsa-miR-182-3p, hsa-miR-4707-3p, hsa-miR-3118,
hsa-miR-486-5p, hsa-miR-541-3p, hsa-miR-4795-3p, hsa-miR-1233-5p, hsa-miR-5189-5p, hsa-miR-503-5p, hsa-miR-4439, hsa-miR-8053, hsa-miR-31-5p, hsa-miR-483-5p, hsa-miR-576-3p, hsa-miR-450b-5p, hsa-miR-8069, hsa-miR-4720-3p, hsa-miR-3180, hsa-miR-3934-5p, hsa-miR-4296, hsa-miR-411-5p, hsa-miR-7977, hsa-miR-383-3p, hsa-miR-3194-3p, hsa-miR-122-3p, hsa-let-7f-2-3p, hsa-miR-922, hsa-miR-4535,
hsa-miR-3681-5p, hsa-miR-6741-3p, hsa-miR-3691-5p, hsa-miR-377-5p, hsa-miR-640, hsa-miR-4716-3p, hsa-miR-371b-5p, hsa-miR-4745-3p, hsa-miR-557, hsa-miR-6894-5p, hsa-miR-1911-5p, hsa-miR-5695, hsa-miR-548ax, hsa-miR-4726-5p, hsa-miR-4291, hsa-miR-6768-5p, hsa-miR-4640-3p, hsa-miR-4711-3p, hsa-miR-6876-5p, hsa-miR-3920, hsa-miR-6884-3p, hsa-miR-17-5p, hsa-miR-6736-3p, hsa-miR-4703-3p, hsa-miR-3188,
hsa-miR-548l, hsa-miR-7160-5p, hsa-miR-7846-3p, hsa-miR-4748, hsa-miR-935, hsa-miR-3690, hsa-miR-143-5p, hsa-miR-130b-5p, hsa-miR-4271, hsa-miR-129-2-3p, hsa-miR-548aw, hsa-miR-30d-5p, hsa-miR-4778-5p, hsa-miR-4322, hsa-miR-4722-3p, hsa-miR-493-3p, hsa-miR-374c-5p, hsa-miR-4695-3p, hsa-miR-6842-5p, hsa-miR-6133, hsa-miR-6774-5p, hsa-miR-578, hsa-miR-5692a, hsa-miR-5001-5p, hsa-miR-3927-5p,
hsa-miR-411-3p, hsa-miR-16-5p, hsa-miR-6740-5p, hsa-miR-7151-5p, hsa-miR-500b-3p, hsa-miR-6859-3p, hsa-miR-4456, hsa-let-7a-3p, hsa-miR-128-1-5p, hsa-miR-6839-3p, hsa-miR-4690-5p, hsa-miR-6835-3p, hsa-miR-361-3p, hsa-miR-130a-3p, hsa-miR-582-3p, hsa-miR-4784, hsa-miR-5683, hsa-miR-6869-5p, hsa-miR-663a, hsa-miR-6760-5p, hsa-miR-1275, hsa-miR-7158-5p, hsa-miR-548j-3p, hsa-miR-7854-3p, hsa-miR-4487,
hsa-miR-1286, hsa-miR-448, hsa-miR-6827-5p, hsa-miR-551b-3p, hsa-miR-4744, hsa-miR-548f-5p, hsa-miR-6792-3p, hsa-miR-634, hsa-miR-6770-5p, hsa-let-7f-1-3p, hsa-miR-4478, hsa-miR-424-5p, hsa-miR-4712-3p, hsa-miR-2909, hsa-miR-548ac, hsa-miR-6751-3p, hsa-miR-6851-3p, hsa-miR-4766-5p, hsa-miR-205-3p, hsa-miR-4520-3p, hsa-miR-4504, hsa-miR-124-5p, hsa-miR-4259, hsa-miR-5196-3p, hsa-miR-214-3p,
hsa-miR-6887-5p, hsa-miR-6829-3p, hsa-miR-6730-5p, hsa-miR-4763-3p, hsa-miR-3929, hsa-miR-5008-3p, hsa-miR-3126-5p, hsa-miR-519a-3p, hsa-miR-4775, hsa-miR-516b-5p, hsa-miR-6511a-3p, hsa-miR-4284, hsa-miR-5003-5p, hsa-miR-4795-5p, hsa-miR-6071, hsa-miR-765, hsa-miR-4447, hsa-miR-5704, hsa-miR-2054, hsa-miR-5088-3p, hsa-miR-3974, hsa-miR-6807-5p, hsa-miR-4314, hsa-miR-4654, hsa-miR-3158-5p,
hsa-miR-1183, hsa-miR-2682-5p, hsa-miR-4276, hsa-miR-6128, hsa-miR-4435, hsa-miR-611, hsa-miR-6847-3p, hsa-miR-8060, hsa-miR-15a-5p, hsa-miR-1304-3p, hsa-miR-7151-3p, hsa-miR-4750-3p, hsa-miR-3674, hsa-miR-505-5p, hsa-miR-6808-5p, hsa-miR-873-3p, hsa-miR-522-3p, hsa-miR-4500, hsa-miR-150-5p, hsa-miR-1277-5p, hsa-miR-519d-5p, hsa-miR-920, hsa-miR-6797-5p, hsa-miR-590-3p, hsa-miR-3184-5p,
hsa-miR-6793-3p, hsa-miR-3616-5p, hsa-miR-504-3p, hsa-miR-92a-3p, hsa-miR-219b-5p, hsa-miR-8064, hsa-miR-487a-5p, hsa-miR-4460, hsa-miR-4524a-5p, hsa-miR-494-3p, hsa-miR-371a-3p, hsa-miR-181a-2-3p, hsa-miR-199b-3p, hsa-miR-3612, hsa-miR-520b-3p, hsa-miR-2116-3p, hsa-miR-495-5p, hsa-miR-300, hsa-miR-2467-5p, hsa-miR-6796-5p, hsa-miR-610, hsa-miR-3689b-3p, hsa-miR-500a-3p, hsa-miR-99a-5p, hsa-miR-3134,
hsa-miR-4773, hsa-miR-2052, hsa-let-7b-3p, hsa-miR-4650-5p, hsa-miR-4644, hsa-miR-6771-5p, hsa-miR-654-5p, hsa-miR-4528, hsa-miR-4423-3p, hsa-miR-6805-5p, hsa-miR-6512-5p, hsa-miR-3122, hsa-miR-3125, hsa-miR-3662, hsa-miR-4714-3p, hsa-miR-7156-5p, hsa-miR-4525, hsa-miR-6889-5p, hsa-miR-4274, hsa-miR-6752-5p, hsa-miR-6077, hsa-miR-509-3p, hsa-miR-1908-5p, hsa-miR-544b, hsa-miR-1244,
hsa-miR-6886-3p, hsa-miR-2392, hsa-miR-3923, hsa-miR-6124, hsa-miR-122-5p, hsa-miR-4733-5p, hsa-miR-3655, hsa-miR-6818-3p, hsa-miR-556-5p, hsa-miR-6131, hsa-miR-302d-5p, hsa-miR-125a-5p, hsa-miR-330-5p, hsa-miR-6721-5p, hsa-miR-4300, hsa-miR-6843-3p, hsa-miR-4670-3p, hsa-miR-152-5p, hsa-miR-3925-5p, hsa-miR-24-2-5p, hsa-miR-6716-5p, hsa-miR-8073, hsa-miR-595, hsa-miR-25-5p, hsa-miR-500a-5p,
hsa-miR-1976, hsa-miR-342-3p, hsa-miR-5703, hsa-miR-151b, hsa-miR-5580-5p, hsa-miR-4762-3p, hsa-miR-510-5p, hsa-miR-3137, hsa-miR-2682-3p, hsa-miR-4445-5p, hsa-miR-6866-3p, hsa-miR-6822-5p, hsa-miR-4324, hsa-miR-6879-3p, hsa-miR-3614-5p, hsa-miR-4255, hsa-miR-6509-5p, hsa-miR-455-3p, hsa-miR-520d-5p, hsa-miR-6089, hsa-miR-603, hsa-miR-584-3p, hsa-miR-194-3p, hsa-miR-3911, hsa-miR-659-3p,
hsa-miR-4649-3p, hsa-miR-588, hsa-miR-5680, hsa-miR-4780, hsa-miR-1266-3p, hsa-miR-1296-5p, hsa-miR-938, hsa-miR-4640-5p, hsa-miR-1915-3p, hsa-miR-1321, hsa-miR-4645-5p, hsa-miR-296-3p, hsa-miR-18a-5p, hsa-miR-6832-5p, hsa-miR-5196-5p, hsa-miR-144-3p, hsa-let-7e-5p, hsa-miR-6881-3p, hsa-miR-151a-3p, hsa-miR-4728-5p, hsa-miR-6785-5p, hsa-miR-4468, hsa-miR-510-3p, hsa-miR-4649-5p, hsa-miR-4709-3p,
hsa-miR-6787-3p, hsa-miR-6744-3p, hsa-miR-331-5p, hsa-miR-29b-3p, hsa-miR-3147, hsa-miR-1200, hsa-miR-6780b-5p, hsa-miR-128-3p, hsa-miR-5007-3p, hsa-miR-4307, hsa-miR-6862-5p, hsa-miR-106b-5p, hsa-miR-100-5p, hsa-miR-511-5p, hsa-miR-6086, hsa-miR-4728-3p, hsa-miR-6729-3p, hsa-miR-6735-3p, hsa-miR-6837-3p, hsa-miR-29a-5p, hsa-miR-4697-3p, hsa-miR-325, hsa-miR-656-5p, hsa-miR-6766-5p, hsa-miR-137-3p,
hsa-miR-4691-5p, hsa-miR-6720-3p, hsa-miR-4701-3p, hsa-miR-4457, hsa-miR-520g-3p, hsa-miR-2681-3p, hsa-miR-4524b-5p, hsa-miR-6509-3p, hsa-miR-575, hsa-miR-6794-5p, hsa-miR-4275, hsa-miR-329-3p, hsa-miR-222-3p, hsa-miR-451b, hsa-miR-96-3p, hsa-miR-181c-5p, hsa-miR-3145-3p, hsa-miR-4704-3p, hsa-miR-378a-5p, hsa-miR-320b, hsa-miR-612, hsa-miR-181b-2-3p, hsa-miR-4431, hsa-miR-34a-3p, hsa-miR-3136-5p,
hsa-miR-6811-3p, hsa-miR-532-5p, hsa-miR-4446-5p, hsa-miR-5000-3p, hsa-miR-181c-3p, hsa-miR-6849-3p, hsa-miR-320a-3p, hsa-miR-6795-5p, hsa-miR-4778-3p, hsa-miR-4425, hsa-miR-6873-3p, hsa-miR-449b-3p, hsa-miR-5087, hsa-miR-7976, hsa-miR-32-5p, hsa-miR-34c-3p, hsa-miR-15a-3p, hsa-miR-302b-5p, hsa-miR-410-3p, hsa-miR-142-3p, hsa-miR-512-3p, hsa-miR-375-3p, hsa-miR-3936, hsa-miR-335-5p, hsa-miR-106a-3p,
hsa-miR-6722-3p, hsa-miR-122b-5p, hsa-miR-1238-3p, hsa-miR-4534, hsa-miR-520h, hsa-miR-497-5p, hsa-miR-6805-3p, hsa-miR-4325, hsa-miR-3185, hsa-miR-373-5p, hsa-miR-3685, hsa-miR-302e, hsa-miR-4472, hsa-miR-548at-5p, hsa-miR-372-5p, hsa-miR-211-5p, hsa-miR-3175, hsa-miR-4512, hsa-miR-18b-5p, hsa-miR-3689a-3p, hsa-miR-1245a, hsa-miR-195-3p, hsa-miR-4283, hsa-miR-20b-3p, hsa-miR-3664-5p,
hsa-miR-185-5p, hsa-miR-1827, hsa-miR-7852-3p, hsa-miR-221-5p, hsa-miR-6502-5p, hsa-miR-7154-5p, hsa-miR-5009-3p, hsa-miR-4469, hsa-miR-1224-3p, hsa-miR-331-3p, hsa-miR-613, hsa-miR-6132, hsa-miR-3689d, hsa-miR-3182, hsa-miR-3150a-3p, hsa-miR-484, hsa-miR-7150, hsa-miR-4693-3p, hsa-miR-4449, hsa-miR-6878-3p, hsa-miR-6821-3p, hsa-miR-6832-3p, hsa-miR-6890-5p, hsa-miR-4471, hsa-miR-1291,
hsa-miR-3945, hsa-miR-4768-5p, hsa-miR-3121-5p, hsa-miR-3619-5p, hsa-miR-498-5p, hsa-miR-6778-5p, hsa-miR-98-3p, hsa-miR-4789-3p, hsa-miR-5706, hsa-miR-5586-3p, hsa-miR-1538, hsa-miR-6748-5p, hsa-miR-661, hsa-miR-511-3p, hsa-miR-6834-5p, hsa-miR-22-3p, hsa-miR-4694-3p, hsa-miR-186-3p, hsa-miR-513a-3p, hsa-miR-4687-5p, hsa-miR-649, hsa-miR-423-3p, hsa-miR-4755-3p, hsa-miR-3910, hsa-miR-193b-5p,
hsa-miR-1587, hsa-miR-4769-3p, hsa-miR-519b-3p, hsa-miR-1303, hsa-miR-6821-5p, hsa-miR-6129, hsa-miR-3924, hsa-miR-548ah-3p, hsa-miR-5197-5p, hsa-miR-5006-3p, hsa-miR-5011-3p, hsa-miR-4424, hsa-miR-5700, hsa-miR-6756-5p, hsa-miR-4310, hsa-miR-636, hsa-miR-4726-3p, hsa-miR-23b-3p, hsa-miR-365b-3p, hsa-miR-145-3p, hsa-miR-6720-5p, hsa-miR-744-3p, hsa-miR-4466, hsa-miR-4292, hsa-miR-34b-5p,
hsa-miR-607, hsa-miR-877-3p, hsa-miR-6727-3p, hsa-miR-507, hsa-miR-1343-3p, hsa-miR-126-5p, hsa-miR-22-5p, hsa-miR-6737-3p, hsa-miR-3179, hsa-miR-128-2-5p, hsa-miR-6165, hsa-miR-1282, hsa-miR-1284, hsa-miR-302a-3p, hsa-miR-200a-3p, hsa-miR-4273, hsa-miR-8055, hsa-miR-6803-5p, hsa-miR-574-5p, hsa-miR-4517, hsa-miR-382-5p, hsa-miR-6859-5p, hsa-miR-658, hsa-miR-6877-3p, hsa-miR-6769b-5p,
hsa-miR-6726-5p, hsa-miR-524-5p, hsa-miR-5192, hsa-miR-526b-3p, hsa-miR-29b-1-5p, hsa-miR-1295b-5p, hsa-miR-6513-5p, hsa-miR-506-3p, hsa-miR-298, hsa-miR-520e-3p, hsa-miR-519c-3p, hsa-miR-6815-5p, hsa-miR-4761-5p, hsa-miR-6504-3p, hsa-miR-5589-3p, hsa-miR-648, hsa-miR-103a-3p, hsa-miR-377-3p, hsa-miR-6501-5p, hsa-miR-520g-5p, hsa-miR-3187-5p, hsa-miR-7111-3p, hsa-miR-5693, hsa-miR-1233-3p, hsa-miR-7845-5p,
hsa-miR-520c-3p, hsa-miR-210-3p, hsa-miR-6789-3p, hsa-miR-4264, hsa-miR-548ay-3p, hsa-miR-412-5p, hsa-miR-155-3p, hsa-miR-7157-3p, hsa-miR-1257, hsa-miR-4716-5p, hsa-miR-519d-3p, hsa-miR-3163, hsa-miR-7853-5p, hsa-miR-3688-5p, hsa-miR-6771-3p, hsa-miR-33a-5p, hsa-miR-4434, hsa-miR-3148, hsa-miR-6781-5p, hsa-miR-1185-1-3p, hsa-miR-2276-3p, hsa-miR-4458, hsa-miR-369-3p, hsa-miR-4539, hsa-miR-6507-5p,
hsa-miR-214-5p, hsa-miR-6842-3p, hsa-miR-4465, hsa-miR-876-5p, hsa-miR-4253, hsa-miR-527, hsa-miR-4663, hsa-miR-3180-3p, hsa-miR-6500-3p, hsa-miR-4703-5p, hsa-miR-5010-3p, hsa-miR-548ae-3p, hsa-miR-889-3p, hsa-miR-4328, hsa-miR-593-3p, hsa-miR-6895-3p, hsa-miR-3940-5p, hsa-miR-7113-5p, hsa-miR-192-5p, hsa-miR-6127, hsa-miR-4682, hsa-miR-6738-3p, hsa-miR-3714, hsa-miR-4676-5p, hsa-miR-452-3p,
hsa-miR-4320, hsa-miR-6502-3p, hsa-miR-4634, hsa-miR-1265, hsa-miR-4753-3p, hsa-miR-2861, hsa-miR-5698, hsa-miR-652-3p, hsa-miR-412-3p, hsa-miR-596, hsa-miR-3665, hsa-miR-2116-5p, hsa-miR-6884-5p, hsa-miR-92b-3p, hsa-miR-3668, hsa-miR-188-3p, hsa-miR-4755-5p, hsa-miR-6755-3p, hsa-miR-583, hsa-miR-454-5p, hsa-miR-6501-3p, hsa-miR-3149, hsa-miR-149-5p, hsa-miR-340-3p, hsa-miR-6778-3p,
hsa-miR-6880-5p, hsa-miR-873-5p, hsa-miR-551b-5p, hsa-miR-4265, hsa-miR-4786-5p, hsa-miR-4290, hsa-miR-6814-5p, hsa-miR-650, hsa-miR-4776-3p, hsa-miR-3914, hsa-miR-4763-5p, hsa-miR-3925-3p, hsa-miR-191-3p, hsa-miR-6083, hsa-miR-6893-5p, hsa-miR-4446-3p, hsa-miR-203b-3p, hsa-miR-6076, hsa-miR-6829-5p, hsa-miR-4705, hsa-miR-8072, hsa-miR-4289, hsa-miR-3941, hsa-miR-3615, hsa-miR-558,
hsa-let-7d-5p, hsa-miR-4782-3p, hsa-miR-519e-3p, hsa-miR-4643, hsa-miR-98-5p, hsa-miR-141-3p, hsa-miR-627-3p, hsa-miR-152-3p, hsa-miR-30b-3p, hsa-miR-6125, hsa-miR-520a-3p, hsa-miR-183-3p, hsa-miR-6861-3p, hsa-miR-202-5p, hsa-miR-224-3p, hsa-miR-215-3p, hsa-miR-1245b-3p, hsa-miR-3187-3p, hsa-miR-1912-3p, hsa-miR-1287-3p, hsa-miR-3650, hsa-miR-450a-1-3p, hsa-miR-4433b-3p, hsa-miR-196a-3p, hsa-miR-132-3p,
hsa-miR-3194-5p, hsa-miR-552-3p, hsa-miR-454-3p, hsa-miR-142-5p, hsa-miR-7111-5p, hsa-miR-3675-5p, hsa-miR-670-3p, hsa-miR-939-5p, hsa-miR-1226-3p, hsa-miR-4743-5p, hsa-miR-1295a, hsa-miR-4680-5p, hsa-miR-215-5p, hsa-miR-6828-3p, hsa-miR-3618, hsa-miR-5189-3p, hsa-miR-586, hsa-miR-4693-5p, hsa-miR-664a-5p, hsa-miR-27a-3p, hsa-miR-376a-2-5p, hsa-miR-6810-3p, hsa-miR-548ad-3p, hsa-miR-6499-3p, hsa-miR-4306,
hsa-miR-2117, hsa-miR-4740-3p, hsa-miR-146a-5p, hsa-miR-4422, hsa-miR-4701-5p, hsa-miR-4779, hsa-miR-1305, hsa-miR-3613-3p, hsa-miR-6856-3p, hsa-miR-4739, hsa-miR-7110-5p, hsa-miR-3663-5p, hsa-miR-490-3p, hsa-miR-491-5p, hsa-miR-769-3p, hsa-miR-6074, hsa-miR-6849-5p, hsa-miR-1237-3p, hsa-miR-548t-3p, hsa-miR-6847-5p, hsa-miR-19a-3p, hsa-miR-4476, hsa-miR-367-3p, hsa-miR-324-3p, hsa-miR-3127-3p,
hsa-miR-7157-5p, hsa-miR-409-5p, hsa-miR-92a-2-5p, hsa-miR-19b-1-5p, hsa-miR-216a-3p, hsa-miR-4735-5p, hsa-miR-1281, hsa-miR-3120-3p, hsa-miR-4287, hsa-miR-542-3p, hsa-miR-4498, hsa-miR-4467, hsa-miR-548x-3p, hsa-miR-711, hsa-miR-550a-3-5p, hsa-miR-106a-5p, hsa-miR-4257, hsa-miR-6739-3p, hsa-miR-203a-5p, hsa-miR-466, hsa-let-7g-5p, hsa-miR-320d, hsa-miR-5681a, hsa-miR-624-3p, hsa-miR-6838-5p,
hsa-miR-545-3p, hsa-miR-4764-3p, hsa-miR-6816-5p, hsa-miR-2278, hsa-miR-4747-5p, hsa-miR-6728-5p, hsa-miR-6878-5p, hsa-miR-4496, hsa-miR-513a-5p, hsa-miR-29c-5p, hsa-miR-4665-5p, hsa-miR-548ah-5p, hsa-miR-328-5p, hsa-miR-6793-5p, hsa-miR-6889-3p, hsa-miR-151a-5p, hsa-miR-24-1-5p, hsa-miR-7847-3p, hsa-miR-3681-3p, hsa-miR-1294, hsa-miR-625-5p, hsa-miR-6790-3p, hsa-miR-1299, hsa-miR-6776-3p, hsa-miR-5007-5p,
hsa-miR-4536-5p, hsa-miR-26a-5p, hsa-miR-4470, hsa-miR-6766-3p, hsa-miR-597-3p, hsa-miR-1910-3p, hsa-miR-3606-3p, hsa-miR-8082, hsa-miR-5588-3p, hsa-miR-769-5p, hsa-miR-4319, hsa-miR-1909-3p, hsa-miR-569, hsa-miR-550a-3p, hsa-miR-3131, hsa-miR-6870-5p, hsa-miR-181a-5p, hsa-miR-1470, hsa-miR-516b-3p, hsa-miR-30c-5p, hsa-miR-4645-3p, hsa-miR-6769a-3p, hsa-miR-1207-3p, hsa-let-7f-5p, hsa-miR-371b-3p,
hsa-miR-4635, hsa-miR-8063, hsa-miR-3675-3p, hsa-miR-4311, hsa-miR-33b-5p, hsa-miR-192-3p, hsa-miR-4741, hsa-miR-4678, hsa-miR-361-5p, hsa-miR-2053, hsa-miR-6505-5p, hsa-miR-3658, hsa-miR-4302, hsa-miR-7109-5p, hsa-miR-323b-3p, hsa-miR-181b-3p, hsa-miR-6836-5p, hsa-miR-4738-3p, hsa-miR-6824-3p, hsa-miR-224-5p, hsa-miR-3649, hsa-miR-93-3p, hsa-miR-4760-3p, hsa-miR-451a, hsa-miR-4519,
hsa-miR-4267, hsa-miR-124-3p, hsa-miR-6073, hsa-miR-5589-5p, hsa-miR-6791-3p, hsa-let-7a-5p, hsa-miR-875-5p, hsa-miR-1295b-3p, hsa-miR-5089-5p, hsa-miR-302b-3p, hsa-miR-4802-3p, hsa-miR-668-5p, hsa-miR-5195-3p, hsa-miR-6782-3p, hsa-miR-4430, hsa-miR-299-5p, hsa-miR-5581-5p, hsa-miR-335-3p, hsa-miR-449c-5p, hsa-miR-761, hsa-miR-101-3p, hsa-miR-4735-3p, hsa-miR-6780a-5p, hsa-miR-188-5p, hsa-miR-197-3p,
hsa-miR-4691-3p, hsa-miR-199a-3p, hsa-miR-148a-3p, hsa-miR-320c, hsa-miR-550b-3p, hsa-miR-892c-5p, hsa-miR-4646-5p, hsa-miR-3123, hsa-miR-532-3p, hsa-miR-3064-3p, hsa-miR-1253, hsa-miR-3196, hsa-miR-6134, hsa-miR-19a-5p, hsa-miR-4675, hsa-miR-3191-5p, hsa-miR-508-5p, hsa-miR-4727-3p, hsa-miR-6739-5p, hsa-miR-660-3p, hsa-miR-1193, hsa-miR-4316, hsa-miR-6130, hsa-miR-3938, hsa-miR-3922-3p,
hsa-miR-515-5p, hsa-miR-6787-5p, hsa-miR-2114-5p, hsa-miR-2355-5p, hsa-miR-6756-3p, hsa-miR-147a, hsa-miR-548ap-3p, hsa-miR-212-5p, hsa-miR-4426, hsa-miR-4736, hsa-miR-766-3p, hsa-miR-3176, hsa-miR-148a-5p, hsa-miR-223-5p, hsa-miR-190b-5p, hsa-miR-8059, hsa-miR-297, hsa-let-7c-3p, hsa-miR-3692-5p, hsa-miR-5197-3p, hsa-miR-513b-5p, hsa-miR-3666, hsa-miR-130b-3p, hsa-miR-5582-3p, hsa-miR-1262,
hsa-miR-655-3p, hsa-miR-5685, hsa-miR-6883-3p, hsa-miR-190a-5p, hsa-miR-4477a, hsa-miR-93-5p, hsa-miR-7162-3p, hsa-miR-4301, hsa-miR-499b-5p, hsa-miR-8076, hsa-miR-5571-5p, hsa-miR-548d-3p, hsa-miR-520d-3p, hsa-miR-4524a-3p, hsa-miR-4480, hsa-miR-141-5p, hsa-miR-181b-5p, hsa-miR-6824-5p, hsa-miR-3074-5p, hsa-miR-421, hsa-miR-1203, hsa-miR-326, hsa-miR-548ao-5p, hsa-miR-651-3p, hsa-miR-6801-3p,
hsa-miR-140-3p, hsa-miR-29b-2-5p, hsa-miR-4420, hsa-miR-887-5p, hsa-miR-6514-3p, hsa-miR-6777-3p, hsa-miR-329-5p, hsa-miR-3180-5p, hsa-miR-6511a-5p, hsa-miR-544a, hsa-miR-6499-5p, hsa-miR-19b-2-5p, hsa-miR-599, hsa-miR-675-5p, hsa-miR-7-5p, hsa-miR-25-3p, hsa-miR-1273h-5p, hsa-miR-92a-1-5p, hsa-miR-153-3p, hsa-miR-1273c, hsa-miR-4666a-3p, hsa-miR-6759-5p, hsa-miR-6780b-3p, hsa-miR-374a-5p, hsa-miR-4656,
hsa-miR-3976, hsa-miR-6732-5p, hsa-miR-3116, hsa-miR-221-3p, hsa-miR-939-3p, hsa-miR-1260a, hsa-miR-642b-5p, hsa-miR-616-5p, hsa-miR-548m, hsa-miR-202-3p, hsa-miR-4648, hsa-miR-4668-3p, hsa-miR-2467-3p, hsa-miR-3691-3p, hsa-miR-4651, hsa-miR-1197, hsa-miR-455-5p, hsa-miR-4278, hsa-miR-181d-5p, hsa-miR-219a-2-3p, hsa-miR-4485-5p, hsa-miR-4256, hsa-miR-6806-3p, hsa-miR-4794, hsa-miR-4698,
hsa-miR-3189-5p, hsa-miR-105-5p, hsa-miR-4429, hsa-miR-4789-5p, hsa-miR-4690-3p, hsa-miR-4484, hsa-miR-6875-3p, hsa-miR-2115-3p, hsa-miR-1248, hsa-miR-379-3p, hsa-miR-890, hsa-miR-548aa, hsa-miR-6084, hsa-miR-6761-3p, hsa-miR-5707, hsa-miR-3960, hsa-miR-548h-3p, hsa-miR-302c-5p, hsa-miR-1185-2-3p, hsa-miR-877-5p, hsa-miR-1297, hsa-miR-129-5p, hsa-miR-6813-5p, hsa-miR-3065-5p, hsa-miR-6747-5p,
hsa-miR-3689c, hsa-miR-10b-5p, hsa-miR-6745, hsa-miR-5193, hsa-miR-4713-5p, hsa-miR-4279, hsa-miR-345-5p, hsa-miR-3202, hsa-miR-3064-5p, hsa-miR-4437, hsa-miR-4493, hsa-miR-3622b-5p, hsa-miR-1283, hsa-miR-555, hsa-miR-362-3p, hsa-miR-4647, hsa-miR-4455, hsa-miR-27b-3p, hsa-miR-587, hsa-miR-6780a-3p, hsa-miR-3667-3p, hsa-miR-6776-5p, hsa-miR-4776-5p, hsa-miR-3672, hsa-miR-138-2-3p,
hsa-miR-374b-5p, hsa-miR-29c-3p, hsa-miR-218-5p, hsa-miR-3975, hsa-miR-433-5p, hsa-miR-6825-5p, hsa-miR-6775-3p, hsa-miR-518a-5p, hsa-miR-203b-5p, hsa-miR-372-3p, hsa-miR-1225-3p
